Organism: Homo sapiens
Source: miEAA, miRTarBase mature

microRNAs (2):
- hsa-miR-124-3p
- hsa-miR-375-3p

microRNA set: POC1B
